Congenital communicating hydrocephalus ORPHA:269505
Homo sapiens, Enrichr library Orphanet Augmented 2021

Set type: genes associated with a disease
Resource: http://www.orphadata.org/

Genes (102):
- TRIM71 (tripartite motif containing 71)
- CSRNP3 (cysteine and serine rich nuclear protein 3)
- SMARCA1 (SNF2 related chromatin remodeling ATPase 1)
- SEMA6A (semaphorin 6A)
- ADAMTS19 (ADAM metallopeptidase with thrombospondin type 1 motif 19)
- GYG2 (glycogenin 2)
- HFM1 (helicase for meiosis 1)
- WNK3 (WNK lysine deficient protein kinase 3)
- MEX3A (mex-3 RNA binding family member A)
- NES (nestin)
- GJA1 (gap junction protein alpha 1)
- ADGRL2 (adhesion G protein-coupled receptor L2)
- PCDHB15 (protocadherin beta 15)
- CAP2 (cyclase associated actin cytoskeleton regulatory protein 2)
- COL26A1 (collagen type XXVI alpha 1 chain)
- PTPRD (protein tyrosine phosphatase receptor type D)
- SPSB4 (splA/ryanodine receptor domain and SOCS box containing 4)
- CDH2 (cadherin 2)
- TJP1 (tight junction protein 1)
- ROBO1 (roundabout guidance receptor 1)
- ADGRL3 (adhesion G protein-coupled receptor L3)
- EPHA7 (EPH receptor A7)
- TUBB2B (tubulin beta 2B class IIb)
- STOX2 (storkhead box 2)
- LRP4 (LDL receptor related protein 4)
- ANK2 (ankyrin 2)
- MAP1B (microtubule associated protein 1B)
- ZDHHC22 (zDHHC palmitoyltransferase 22)
- DCLK1 (doublecortin like kinase 1)
- IL17RD (interleukin 17 receptor D)
- CERS1 (ceramide synthase 1)
- AIF1L (allograft inflammatory factor 1 like)
- SALL2 (spalt like transcription factor 2)
- TET1 (tet methylcytosine dioxygenase 1)
- RBFOX2 (RNA binding fox-1 homolog 2)
- MYH10 (myosin heavy chain 10)
- LIN28B (lin-28 RNA binding posttranscriptional regulator B)
- AADAT (aminoadipate aminotransferase)
- ENAH (ENAH actin regulator)
- MAGI1 (membrane associated guanylate kinase, WW and PDZ domain containing 1)
- RND2 (Rho family GTPase 2)
- ITSN1 (intersectin 1)
- GAP43 (growth associated protein 43)
- RCOR2 (REST corepressor 2)
- MMP16 (matrix metallopeptidase 16)
- TMEFF1 (transmembrane protein with EGF like and two follistatin like domains 1)
- NKAIN1 (sodium/potassium transporting ATPase interacting 1)
- TUSC3 (tumor suppressor candidate 3)
- FBN3 (fibrillin 3)
- NLGN1 (neuroligin 1)
- FERMT2 (FERM domain containing kindlin 2)
- IGDCC3 (immunoglobulin superfamily DCC subclass member 3)
- ADAMTS3 (ADAM metallopeptidase with thrombospondin type 1 motif 3)
- PRTG (protogenin)
- KIAA1549 (KIAA1549)
- RIMS4 (regulating synaptic membrane exocytosis 4)
- COL4A5 (collagen type IV alpha 5 chain)
- MPDZ (multiple PDZ domain crumbs cell polarity complex component)
- WASF3 (WASP family member 3)
- CRMP1 (collapsin response mediator protein 1)
- FREM1 (FRAS1 related extracellular matrix 1)
- LINGO1 (leucine rich repeat and Ig domain containing 1)
- LRP6 (LDL receptor related protein 6)
- KIF1A (kinesin family member 1A)
- LIFR (LIF receptor subunit alpha)
- MSI1 (musashi RNA binding protein 1)
- KCNT2 (potassium sodium-activated channel subfamily T member 2)
- ZIC3 (Zic family zinc finger 3)
- TMEM200C (transmembrane protein 200C)
- SALL3 (spalt like transcription factor 3)
- SALL1 (spalt like transcription factor 1)
- CLDN6 (claudin 6)
- EFNB3 (ephrin B3)
- ACVR2B (activin A receptor type 2B)
- PTPRS (protein tyrosine phosphatase receptor type S)
- SEMA5B (semaphorin 5B)
- ABI2 (abl interactor 2)
- LRCH2 (leucine rich repeats and calponin homology domain containing 2)
- FRAS1 (Fraser extracellular matrix complex subunit 1)
- NCKAP1 (NCK associated protein 1)
- COL2A1 (collagen type II alpha 1 chain)
- CRISPLD1 (cysteine rich secretory protein LCCL domain containing 1)
- ZNF423 (zinc finger protein 423)
- FARP1 (FERM, ARH/RhoGEF and pleckstrin domain protein 1)
- PNMA8A (PNMA family member 8A)
- FNBP1L (formin binding protein 1 like)
- PCDHB2 (protocadherin beta 2)
- PRKAA2 (protein kinase AMP-activated catalytic subunit alpha 2)
- ERC2 (ELKS/RAB6-interacting/CAST family member 2)
- GALNT13 (polypeptide N-acetylgalactosaminyltransferase 13)
- DZIP1 (DAZ interacting zinc finger protein 1)
- PURG (purine rich element binding protein G)
- GPC6 (glypican 6)
- FAT3 (FAT atypical cadherin 3)
- TENM3 (teneurin transmembrane protein 3)
- PTPRG (protein tyrosine phosphatase receptor type G)
- GRID2 (glutamate ionotropic receptor delta type subunit 2)
- PCDH19 (protocadherin 19)
- PHF21B (PHD finger protein 21B)
- FIGN (fidgetin, microtubule severing factor)
- CECR2 (CECR2 histone acetyl-lysine reader)
- OBSL1 (obscurin like cytoskeletal adaptor 1)
